protein-containing complex binding (GO:0044877) (part 2 of 2)
Homo sapiens, miEAA, GO Annotations indirect mature

microRNAs, continued:
hsa-miR-4721, hsa-miR-4722-3p, hsa-miR-4722-5p, hsa-miR-4723-3p, hsa-miR-4723-5p, hsa-miR-4724-5p, hsa-miR-4725-3p, hsa-miR-4725-5p, hsa-miR-4726-3p, hsa-miR-4726-5p, hsa-miR-4727-5p, hsa-miR-4728-3p, hsa-miR-4728-5p, hsa-miR-4729, hsa-miR-4731-3p, hsa-miR-4731-5p, hsa-miR-4732-3p, hsa-miR-4732-5p, hsa-miR-4733-5p, hsa-miR-4735-3p, hsa-miR-4735-5p, hsa-miR-4736, hsa-miR-4738-3p, hsa-miR-4738-5p, hsa-miR-4739,
hsa-miR-4740-3p, hsa-miR-4741, hsa-miR-4742-3p, hsa-miR-4742-5p, hsa-miR-4743-3p, hsa-miR-4743-5p, hsa-miR-4745-5p, hsa-miR-4746-3p, hsa-miR-4747-3p, hsa-miR-4747-5p, hsa-miR-4748, hsa-miR-4749-3p, hsa-miR-4749-5p, hsa-miR-4750-3p, hsa-miR-4751, hsa-miR-4752, hsa-miR-4753-3p, hsa-miR-4753-5p, hsa-miR-4755-3p, hsa-miR-4756-3p, hsa-miR-4756-5p, hsa-miR-4757-5p, hsa-miR-4758-3p, hsa-miR-4761-3p, hsa-miR-4761-5p,
hsa-miR-4762-3p, hsa-miR-4762-5p, hsa-miR-4763-3p, hsa-miR-4765, hsa-miR-4766-3p, hsa-miR-4767, hsa-miR-4768-3p, hsa-miR-4769-3p, hsa-miR-4769-5p, hsa-miR-4770, hsa-miR-4771, hsa-miR-4772-3p, hsa-miR-4773, hsa-miR-4774-3p, hsa-miR-4774-5p, hsa-miR-4775, hsa-miR-4778-3p, hsa-miR-4779, hsa-miR-4780, hsa-miR-4781-3p, hsa-miR-4781-5p, hsa-miR-4782-5p, hsa-miR-4784, hsa-miR-4785, hsa-miR-4786-5p,
hsa-miR-4789-3p, hsa-miR-4789-5p, hsa-miR-4790-3p, hsa-miR-4791, hsa-miR-4793-3p, hsa-miR-4793-5p, hsa-miR-4795-3p, hsa-miR-4795-5p, hsa-miR-4796-3p, hsa-miR-4797-5p, hsa-miR-4798-3p, hsa-miR-4799-3p, hsa-miR-4799-5p, hsa-miR-4801, hsa-miR-4802-5p, hsa-miR-4804-3p, hsa-miR-483-3p, hsa-miR-483-5p, hsa-miR-484, hsa-miR-485-5p, hsa-miR-486-3p, hsa-miR-486-5p, hsa-miR-487b-3p, hsa-miR-488-3p, hsa-miR-488-5p,
hsa-miR-490-3p, hsa-miR-491-5p, hsa-miR-492, hsa-miR-493-3p, hsa-miR-493-5p, hsa-miR-494-3p, hsa-miR-495-3p, hsa-miR-495-5p, hsa-miR-496, hsa-miR-497-5p, hsa-miR-498-5p, hsa-miR-4999-5p, hsa-miR-499a-5p, hsa-miR-499b-5p, hsa-miR-5000-3p, hsa-miR-5000-5p, hsa-miR-5001-3p, hsa-miR-5001-5p, hsa-miR-5002-5p, hsa-miR-5003-3p, hsa-miR-5004-3p, hsa-miR-5004-5p, hsa-miR-5007-3p, hsa-miR-5008-3p, hsa-miR-5008-5p,
hsa-miR-500a-3p, hsa-miR-500b-3p, hsa-miR-500b-5p, hsa-miR-501-5p, hsa-miR-5010-3p, hsa-miR-5010-5p, hsa-miR-5011-5p, hsa-miR-502-5p, hsa-miR-503-3p, hsa-miR-503-5p, hsa-miR-504-3p, hsa-miR-5047, hsa-miR-505-3p, hsa-miR-505-5p, hsa-miR-506-3p, hsa-miR-506-5p, hsa-miR-507, hsa-miR-508-5p, hsa-miR-5088-3p, hsa-miR-5088-5p, hsa-miR-5089-5p, hsa-miR-509-3-5p, hsa-miR-509-3p, hsa-miR-509-5p, hsa-miR-5093,
hsa-miR-5094, hsa-miR-510-3p, hsa-miR-510-5p, hsa-miR-5100, hsa-miR-511-3p, hsa-miR-511-5p, hsa-miR-512-3p, hsa-miR-512-5p, hsa-miR-513a-3p, hsa-miR-513a-5p, hsa-miR-513c-3p, hsa-miR-513c-5p, hsa-miR-514a-3p, hsa-miR-514a-5p, hsa-miR-514b-3p, hsa-miR-514b-5p, hsa-miR-515-3p, hsa-miR-515-5p, hsa-miR-516a-3p, hsa-miR-516a-5p, hsa-miR-516b-3p, hsa-miR-516b-5p, hsa-miR-517a-3p, hsa-miR-517b-3p, hsa-miR-517c-3p,
hsa-miR-5186, hsa-miR-5187-5p, hsa-miR-5189-5p, hsa-miR-518a-5p, hsa-miR-518b, hsa-miR-518c-5p, hsa-miR-518d-5p, hsa-miR-518e-5p, hsa-miR-518f-3p, hsa-miR-518f-5p, hsa-miR-5191, hsa-miR-5192, hsa-miR-5193, hsa-miR-5194, hsa-miR-5195-3p, hsa-miR-5196-3p, hsa-miR-5196-5p, hsa-miR-5197-3p, hsa-miR-5197-5p, hsa-miR-519a-3p, hsa-miR-519a-5p, hsa-miR-519b-3p, hsa-miR-519b-5p, hsa-miR-519c-3p, hsa-miR-519c-5p,
hsa-miR-519d-3p, hsa-miR-519e-3p, hsa-miR-520a-3p, hsa-miR-520a-5p, hsa-miR-520b-3p, hsa-miR-520c-3p, hsa-miR-520c-5p, hsa-miR-520d-3p, hsa-miR-520d-5p, hsa-miR-520e-3p, hsa-miR-520f-3p, hsa-miR-520g-3p, hsa-miR-520g-5p, hsa-miR-520h, hsa-miR-521, hsa-miR-522-3p, hsa-miR-522-5p, hsa-miR-523-5p, hsa-miR-524-5p, hsa-miR-525-5p, hsa-miR-526a-5p, hsa-miR-526b-3p, hsa-miR-526b-5p, hsa-miR-527, hsa-miR-532-3p,
hsa-miR-539-5p, hsa-miR-541-3p, hsa-miR-542-3p, hsa-miR-543, hsa-miR-544a, hsa-miR-544b, hsa-miR-545-3p, hsa-miR-545-5p, hsa-miR-548a-5p, hsa-miR-548aa, hsa-miR-548ab, hsa-miR-548ac, hsa-miR-548ad-5p, hsa-miR-548ae-3p, hsa-miR-548ae-5p, hsa-miR-548ag, hsa-miR-548ah-3p, hsa-miR-548ah-5p, hsa-miR-548ai, hsa-miR-548aj-3p, hsa-miR-548aj-5p, hsa-miR-548ak, hsa-miR-548am-3p, hsa-miR-548am-5p, hsa-miR-548ap-3p,
hsa-miR-548ap-5p, hsa-miR-548aq-3p, hsa-miR-548aq-5p, hsa-miR-548ar-5p, hsa-miR-548as-3p, hsa-miR-548as-5p, hsa-miR-548at-3p, hsa-miR-548at-5p, hsa-miR-548au-3p, hsa-miR-548au-5p, hsa-miR-548av-3p, hsa-miR-548av-5p, hsa-miR-548aw, hsa-miR-548ay-3p, hsa-miR-548ay-5p, hsa-miR-548az-5p, hsa-miR-548b-3p, hsa-miR-548b-5p, hsa-miR-548ba, hsa-miR-548bb-3p, hsa-miR-548bb-5p, hsa-miR-548c-3p, hsa-miR-548c-5p, hsa-miR-548d-3p, hsa-miR-548d-5p,
hsa-miR-548e-3p, hsa-miR-548e-5p, hsa-miR-548f-5p, hsa-miR-548g-3p, hsa-miR-548g-5p, hsa-miR-548h-3p, hsa-miR-548h-5p, hsa-miR-548i, hsa-miR-548j-3p, hsa-miR-548j-5p, hsa-miR-548k, hsa-miR-548l, hsa-miR-548m, hsa-miR-548n, hsa-miR-548o-5p, hsa-miR-548p, hsa-miR-548q, hsa-miR-548s, hsa-miR-548t-3p, hsa-miR-548t-5p, hsa-miR-548u, hsa-miR-548v, hsa-miR-548w, hsa-miR-548x-3p, hsa-miR-548x-5p,
hsa-miR-548y, hsa-miR-548z, hsa-miR-551b-5p, hsa-miR-552-3p, hsa-miR-552-5p, hsa-miR-554, hsa-miR-556-5p, hsa-miR-557, hsa-miR-5571-3p, hsa-miR-5571-5p, hsa-miR-5572, hsa-miR-5579-3p, hsa-miR-558, hsa-miR-5580-3p, hsa-miR-5580-5p, hsa-miR-5581-3p, hsa-miR-5582-3p, hsa-miR-5582-5p, hsa-miR-5583-5p, hsa-miR-5584-5p, hsa-miR-5585-3p, hsa-miR-5586-3p, hsa-miR-5587-3p, hsa-miR-5587-5p, hsa-miR-5588-3p,
hsa-miR-5588-5p, hsa-miR-5589-3p, hsa-miR-5589-5p, hsa-miR-559, hsa-miR-5590-3p, hsa-miR-561-3p, hsa-miR-561-5p, hsa-miR-563, hsa-miR-564, hsa-miR-567, hsa-miR-568, hsa-miR-5680, hsa-miR-5681a, hsa-miR-5683, hsa-miR-5685, hsa-miR-5687, hsa-miR-5688, hsa-miR-5689, hsa-miR-569, hsa-miR-5690, hsa-miR-5691, hsa-miR-5692a, hsa-miR-5692b, hsa-miR-5692c, hsa-miR-5693,
hsa-miR-5694, hsa-miR-5696, hsa-miR-5697, hsa-miR-5698, hsa-miR-5699-3p, hsa-miR-5699-5p, hsa-miR-570-3p, hsa-miR-570-5p, hsa-miR-5700, hsa-miR-5701, hsa-miR-5702, hsa-miR-5703, hsa-miR-5704, hsa-miR-5706, hsa-miR-5707, hsa-miR-571, hsa-miR-572, hsa-miR-573, hsa-miR-574-3p, hsa-miR-574-5p, hsa-miR-575, hsa-miR-576-5p, hsa-miR-577, hsa-miR-578, hsa-miR-5787,
hsa-miR-579-3p, hsa-miR-580-3p, hsa-miR-581, hsa-miR-582-5p, hsa-miR-583, hsa-miR-584-3p, hsa-miR-584-5p, hsa-miR-585-3p, hsa-miR-586, hsa-miR-588, hsa-miR-589-3p, hsa-miR-590-3p, hsa-miR-590-5p, hsa-miR-592, hsa-miR-593-3p, hsa-miR-593-5p, hsa-miR-595, hsa-miR-597-3p, hsa-miR-597-5p, hsa-miR-599, hsa-miR-603, hsa-miR-605-3p, hsa-miR-607, hsa-miR-6070, hsa-miR-6073,
hsa-miR-6074, hsa-miR-6075, hsa-miR-6077, hsa-miR-6079, hsa-miR-608, hsa-miR-6081, hsa-miR-6082, hsa-miR-6083, hsa-miR-6086, hsa-miR-6088, hsa-miR-6089, hsa-miR-609, hsa-miR-612, hsa-miR-6124, hsa-miR-6125, hsa-miR-6126, hsa-miR-6127, hsa-miR-6128, hsa-miR-6129, hsa-miR-613, hsa-miR-6130, hsa-miR-6132, hsa-miR-6133, hsa-miR-6134, hsa-miR-615-3p,
hsa-miR-615-5p, hsa-miR-616-5p, hsa-miR-6165, hsa-miR-617, hsa-miR-618, hsa-miR-619-3p, hsa-miR-619-5p, hsa-miR-620, hsa-miR-621, hsa-miR-622, hsa-miR-623, hsa-miR-624-3p, hsa-miR-624-5p, hsa-miR-625-5p, hsa-miR-627-3p, hsa-miR-627-5p, hsa-miR-629-3p, hsa-miR-631, hsa-miR-632, hsa-miR-633, hsa-miR-636, hsa-miR-637, hsa-miR-638, hsa-miR-639, hsa-miR-641,
hsa-miR-642a-3p, hsa-miR-642a-5p, hsa-miR-642b-3p, hsa-miR-642b-5p, hsa-miR-643, hsa-miR-644a, hsa-miR-645, hsa-miR-649, hsa-miR-6499-3p, hsa-miR-6499-5p, hsa-miR-650, hsa-miR-6500-3p, hsa-miR-6500-5p, hsa-miR-6501-3p, hsa-miR-6501-5p, hsa-miR-6502-5p, hsa-miR-6503-5p, hsa-miR-6504-3p, hsa-miR-6505-3p, hsa-miR-6506-5p, hsa-miR-6507-3p, hsa-miR-6508-3p, hsa-miR-6509-3p, hsa-miR-651-3p, hsa-miR-651-5p,
hsa-miR-6510-3p, hsa-miR-6510-5p, hsa-miR-6511a-3p, hsa-miR-6511a-5p, hsa-miR-6511b-3p, hsa-miR-6512-3p, hsa-miR-6513-3p, hsa-miR-6513-5p, hsa-miR-6514-3p, hsa-miR-6514-5p, hsa-miR-6515-5p, hsa-miR-6516-3p, hsa-miR-6516-5p, hsa-miR-652-3p, hsa-miR-653-5p, hsa-miR-654-3p, hsa-miR-654-5p, hsa-miR-655-3p, hsa-miR-655-5p, hsa-miR-656-3p, hsa-miR-657, hsa-miR-658, hsa-miR-659-3p, hsa-miR-660-3p, hsa-miR-660-5p,
hsa-miR-661, hsa-miR-663a, hsa-miR-664b-3p, hsa-miR-665, hsa-miR-670-3p, hsa-miR-670-5p, hsa-miR-671-5p, hsa-miR-6715a-3p, hsa-miR-6715b-5p, hsa-miR-6716-5p, hsa-miR-6720-3p, hsa-miR-6720-5p, hsa-miR-6721-5p, hsa-miR-6722-3p, hsa-miR-6722-5p, hsa-miR-6727-3p, hsa-miR-6729-3p, hsa-miR-6730-3p, hsa-miR-6730-5p, hsa-miR-6731-5p, hsa-miR-6732-3p, hsa-miR-6732-5p, hsa-miR-6733-3p, hsa-miR-6733-5p, hsa-miR-6734-3p,
hsa-miR-6734-5p, hsa-miR-6735-3p, hsa-miR-6735-5p, hsa-miR-6736-3p, hsa-miR-6736-5p, hsa-miR-6737-3p, hsa-miR-6737-5p, hsa-miR-6738-3p, hsa-miR-6738-5p, hsa-miR-6739-3p, hsa-miR-6739-5p, hsa-miR-6740-5p, hsa-miR-6741-3p, hsa-miR-6741-5p, hsa-miR-6742-3p, hsa-miR-6742-5p, hsa-miR-6743-5p, hsa-miR-6744-3p, hsa-miR-6744-5p, hsa-miR-6745, hsa-miR-6746-5p, hsa-miR-6747-3p, hsa-miR-6748-5p, hsa-miR-6749-3p, hsa-miR-6749-5p,
hsa-miR-675-5p, hsa-miR-6750-3p, hsa-miR-6750-5p, hsa-miR-6751-5p, hsa-miR-6752-3p, hsa-miR-6752-5p, hsa-miR-6753-3p, hsa-miR-6753-5p, hsa-miR-6754-3p, hsa-miR-6754-5p, hsa-miR-6755-3p, hsa-miR-6756-5p, hsa-miR-6757-5p, hsa-miR-6758-3p, hsa-miR-6758-5p, hsa-miR-6759-3p, hsa-miR-6759-5p, hsa-miR-6760-3p, hsa-miR-6761-5p, hsa-miR-6763-5p, hsa-miR-6764-3p, hsa-miR-6764-5p, hsa-miR-6765-3p, hsa-miR-6765-5p, hsa-miR-6766-5p,
hsa-miR-6767-5p, hsa-miR-6768-5p, hsa-miR-6769a-5p, hsa-miR-6769b-3p, hsa-miR-6769b-5p, hsa-miR-6770-5p, hsa-miR-6771-3p, hsa-miR-6771-5p, hsa-miR-6772-5p, hsa-miR-6773-3p, hsa-miR-6776-5p, hsa-miR-6777-5p, hsa-miR-6778-3p, hsa-miR-6778-5p, hsa-miR-6779-3p, hsa-miR-6779-5p, hsa-miR-6780a-3p, hsa-miR-6780a-5p, hsa-miR-6780b-3p, hsa-miR-6780b-5p, hsa-miR-6781-3p, hsa-miR-6781-5p, hsa-miR-6782-5p, hsa-miR-6783-3p, hsa-miR-6783-5p,
hsa-miR-6784-5p, hsa-miR-6785-5p, hsa-miR-6787-3p, hsa-miR-6787-5p, hsa-miR-6788-5p, hsa-miR-6789-5p, hsa-miR-6790-3p, hsa-miR-6790-5p, hsa-miR-6791-3p, hsa-miR-6791-5p, hsa-miR-6792-3p, hsa-miR-6793-3p, hsa-miR-6793-5p, hsa-miR-6795-5p, hsa-miR-6796-3p, hsa-miR-6796-5p, hsa-miR-6797-5p, hsa-miR-6798-5p, hsa-miR-6799-5p, hsa-miR-6801-3p, hsa-miR-6801-5p, hsa-miR-6802-5p, hsa-miR-6803-3p, hsa-miR-6803-5p, hsa-miR-6804-3p,
hsa-miR-6804-5p, hsa-miR-6805-3p, hsa-miR-6805-5p, hsa-miR-6806-5p, hsa-miR-6807-5p, hsa-miR-6808-5p, hsa-miR-6809-3p, hsa-miR-6809-5p, hsa-miR-6810-3p, hsa-miR-6810-5p, hsa-miR-6811-3p, hsa-miR-6812-5p, hsa-miR-6813-3p, hsa-miR-6814-5p, hsa-miR-6815-3p, hsa-miR-6815-5p, hsa-miR-6816-3p, hsa-miR-6816-5p, hsa-miR-6817-3p, hsa-miR-6818-3p, hsa-miR-6818-5p, hsa-miR-6819-3p, hsa-miR-6819-5p, hsa-miR-6820-3p, hsa-miR-6821-3p,
hsa-miR-6822-5p, hsa-miR-6823-3p, hsa-miR-6824-3p, hsa-miR-6824-5p, hsa-miR-6825-5p, hsa-miR-6827-3p, hsa-miR-6827-5p, hsa-miR-6828-3p, hsa-miR-6828-5p, hsa-miR-6829-3p, hsa-miR-6830-3p, hsa-miR-6830-5p, hsa-miR-6831-5p, hsa-miR-6832-5p, hsa-miR-6833-5p, hsa-miR-6834-5p, hsa-miR-6835-3p, hsa-miR-6836-3p, hsa-miR-6836-5p, hsa-miR-6837-3p, hsa-miR-6837-5p, hsa-miR-6838-5p, hsa-miR-6839-5p, hsa-miR-6840-3p, hsa-miR-6841-5p,
hsa-miR-6842-5p, hsa-miR-6843-3p, hsa-miR-6844, hsa-miR-6845-3p, hsa-miR-6846-3p, hsa-miR-6846-5p, hsa-miR-6847-5p, hsa-miR-6848-3p, hsa-miR-6848-5p, hsa-miR-6849-3p, hsa-miR-6851-5p, hsa-miR-6852-5p, hsa-miR-6853-3p, hsa-miR-6854-5p, hsa-miR-6855-5p, hsa-miR-6856-3p, hsa-miR-6856-5p, hsa-miR-6857-5p, hsa-miR-6858-3p, hsa-miR-6858-5p, hsa-miR-6859-3p, hsa-miR-6859-5p, hsa-miR-6860, hsa-miR-6862-5p, hsa-miR-6864-3p,
hsa-miR-6865-5p, hsa-miR-6866-5p, hsa-miR-6867-3p, hsa-miR-6867-5p, hsa-miR-6868-3p, hsa-miR-6868-5p, hsa-miR-6869-5p, hsa-miR-6870-5p, hsa-miR-6871-5p, hsa-miR-6872-3p, hsa-miR-6873-3p, hsa-miR-6873-5p, hsa-miR-6874-3p, hsa-miR-6874-5p, hsa-miR-6875-3p, hsa-miR-6875-5p, hsa-miR-6876-5p, hsa-miR-6877-3p, hsa-miR-6878-3p, hsa-miR-6878-5p, hsa-miR-6879-3p, hsa-miR-6879-5p, hsa-miR-6880-5p, hsa-miR-6881-3p, hsa-miR-6882-3p,
hsa-miR-6883-3p, hsa-miR-6883-5p, hsa-miR-6884-3p, hsa-miR-6884-5p, hsa-miR-6885-3p, hsa-miR-6885-5p, hsa-miR-6886-3p, hsa-miR-6887-3p, hsa-miR-6887-5p, hsa-miR-6888-3p, hsa-miR-6888-5p, hsa-miR-6889-3p, hsa-miR-6889-5p, hsa-miR-6890-3p, hsa-miR-6891-5p, hsa-miR-6892-3p, hsa-miR-6893-3p, hsa-miR-6893-5p, hsa-miR-6894-5p, hsa-miR-6895-3p, hsa-miR-6895-5p, hsa-miR-7-1-3p, hsa-miR-7-2-3p, hsa-miR-7-5p, hsa-miR-708-5p,
hsa-miR-7106-3p, hsa-miR-7106-5p, hsa-miR-7107-3p, hsa-miR-7108-3p, hsa-miR-7109-3p, hsa-miR-7109-5p, hsa-miR-7110-3p, hsa-miR-7110-5p, hsa-miR-7111-3p, hsa-miR-7111-5p, hsa-miR-7112-3p, hsa-miR-7112-5p, hsa-miR-7113-3p, hsa-miR-7113-5p, hsa-miR-7114-3p, hsa-miR-7114-5p, hsa-miR-7150, hsa-miR-7151-3p, hsa-miR-7151-5p, hsa-miR-7153-3p, hsa-miR-7154-3p, hsa-miR-7155-3p, hsa-miR-7155-5p, hsa-miR-7156-5p, hsa-miR-7157-3p,
hsa-miR-7157-5p, hsa-miR-7158-3p, hsa-miR-7159-3p, hsa-miR-7159-5p, hsa-miR-7160-3p, hsa-miR-7160-5p, hsa-miR-7161-5p, hsa-miR-7162-3p, hsa-miR-7162-5p, hsa-miR-744-3p, hsa-miR-744-5p, hsa-miR-7515, hsa-miR-758-5p, hsa-miR-759, hsa-miR-762, hsa-miR-764, hsa-miR-765, hsa-miR-766-3p, hsa-miR-766-5p, hsa-miR-767-3p, hsa-miR-767-5p, hsa-miR-769-3p, hsa-miR-769-5p, hsa-miR-7703, hsa-miR-7704,
hsa-miR-7843-5p, hsa-miR-7845-5p, hsa-miR-7846-3p, hsa-miR-7847-3p, hsa-miR-7850-5p, hsa-miR-7851-3p, hsa-miR-7852-3p, hsa-miR-7854-3p, hsa-miR-7855-5p, hsa-miR-7973, hsa-miR-7974, hsa-miR-7975, hsa-miR-7977, hsa-miR-802, hsa-miR-8054, hsa-miR-8055, hsa-miR-8056, hsa-miR-8059, hsa-miR-8060, hsa-miR-8062, hsa-miR-8064, hsa-miR-8065, hsa-miR-8068, hsa-miR-8069, hsa-miR-8070,
hsa-miR-8073, hsa-miR-8074, hsa-miR-8075, hsa-miR-8077, hsa-miR-8078, hsa-miR-8079, hsa-miR-8080, hsa-miR-8082, hsa-miR-8085, hsa-miR-8087, hsa-miR-8089, hsa-miR-8485, hsa-miR-873-3p, hsa-miR-873-5p, hsa-miR-874-5p, hsa-miR-875-3p, hsa-miR-876-3p, hsa-miR-876-5p, hsa-miR-877-3p, hsa-miR-877-5p, hsa-miR-885-5p, hsa-miR-887-3p, hsa-miR-887-5p, hsa-miR-888-3p, hsa-miR-888-5p,
hsa-miR-889-3p, hsa-miR-889-5p, hsa-miR-890, hsa-miR-891a-3p, hsa-miR-891a-5p, hsa-miR-891b, hsa-miR-892b, hsa-miR-892c-3p, hsa-miR-892c-5p, hsa-miR-9-3p, hsa-miR-9-5p, hsa-miR-922, hsa-miR-924, hsa-miR-92a-1-5p, hsa-miR-92a-2-5p, hsa-miR-92a-3p, hsa-miR-92b-3p, hsa-miR-93-3p, hsa-miR-93-5p, hsa-miR-935, hsa-miR-936, hsa-miR-937-3p, hsa-miR-937-5p, hsa-miR-938, hsa-miR-939-3p,
hsa-miR-939-5p, hsa-miR-940, hsa-miR-941, hsa-miR-942-3p, hsa-miR-942-5p, hsa-miR-943, hsa-miR-944, hsa-miR-95-3p, hsa-miR-95-5p, hsa-miR-9500, hsa-miR-96-5p, hsa-miR-98-3p, hsa-miR-98-5p, hsa-miR-99a-3p, hsa-miR-99b-3p
